Phenotype: abolished protein localization to meiotic spindle during meiosis I
Species: Schizosaccharomyces pombe
Database: PomBase single-locus phenotype annotations
Description: A cell phenotype in which the localization of a protein to the meiotic spindle is abolished during the first meiotic nuclear division.
Identifier: FYPO:0006455
Synonyms: abolished protein localisation to meiotic spindle during meiosis I; abolished protein localization to meiosis I spindle; abolished protein localization to meiotic spindle during first meiotic nuclear division; abolished protein localization to spindle during meiosis I; protein localization to meiotic spindle abolished during meiosis I
Parent terms: is a abolished protein localization during meiotic cell cycle; is a abnormal protein localization to meiotic spindle

Genes whose perturbation gives this phenotype (2):
- bub1 (protein kinase Bub1): bub1-KD (amino_acid_mutation, Not assayed or wild type, microscopy) PMID:19965387
- sgo1 (shugoshin Sgo1): sgo1delta (deletion, microscopy) PMID:19965387
